Organism: Homo sapiens
Source: miRecords validated targets

Validated targets (1):
- CCND1 (cyclin D1): PMID 18483394

microRNA: miR-16-1
